Organism: Homo sapiens
Source: ChEA3, ARCHS4 co-expression library
Content: the 300 genes whose expression follows the factor's most closely across public RNA-seq samples

Co-expressed genes (300):
SPAM1, SPESP1, OR10D4P, SPATA31D4, CPA5, SPANXN2, KRT33A, SIRPD, DDI1, SH2D3C, TOGARAM2, TNP1, CCDC179, KRT18P55, AGAP4, ANKRD9, PRM1, SPMIP8, POM121L8P, SRP68P1, POM121L6P, BPIFA3, CBY2, SPATA33, KHDRBS3,
NEIL1, ACTRT1, ERICH2, LRRC52, NT5DC4, LMNTD1, METTL14, PRR30, CTAGE15, CCDC70, GTF2IP20, FAM229B, POM121L3P, TMCO5B, NPIPB6, DUXAP1, SCP2D1, AKNAD1, CTAGE7P, CARD10, TMEM231, SPATA31D2P, CTAGE8, TMEM184C, TPGS1,
C5AR2, PDCL2P1, NEK5, TP53TG3B, TSSK4, E2F4, PRM2, PRKN, SPATA31D5P, CTAGE4, PCMTD1P2, PPFIBP2, DPH6, HNRNPCP8, HEMK1, ADAM20, CNTLN, SIGLEC11, PSMD10P2, KRT42P, FER1L5, AFG2A, PPP1R2B, NPIPB1P, UQCRHL,
KIR3DX1, TUBGCP4, WBP2NL, CABYR, PPP1R3E, ZNF705A, RPSAP67, ZNF431, NANOG, SPATA31D1, ZNF850, ST6GALNAC2, SSUH2, LHB, UBE2W, COX8C, OR7D2, ZNF813, PTGES3L, CFAP69, SPACA4, ZNF724, ABHD12B, ZNF320, GTF2IP7,
NPIPB15, SDF4, ZFP42, NUCB1, ZNF8, TIAM2, PRKACA, POM121L4P, HCAR1, ZNF385C, CAPZA3, POM121L14P, SLC35A3, PFN3, TCF23, LDHAL6CP, GLB1L3, PCDHGA8, APOOP5, TFAP4, PDZD7, USHBP1, CIC, GNB2, BAG6,
NFE2L1, MYCBPAP, ZNF157, RASL12, FAM124A, CCDC144CP, SPATA32, BCAS4, ZNF681, ATN1, ADGRD2, ZNF765, TMEM191C, MINK1, ATP5PBP6, DUSP21, GNB1, TAOK2, RAB5C, CATSPERG, SP110, SLC36A2, MGAT4B, MARVELD3, LRRD1,
DNAJC5, P4HB, CAPNS1, SMG1P1, TRIM73, CHMP4B, GSTT4, ZNF630, GOLGA2P5, MED21, CA5A, SPANXN4, EFHB, TP53TG3, MLLT1, NUPR2, ARHGDIA, ZBTB8B, CRX, ZNF891, AKT1, KIF6, CENPB, CFAP92, CCDC191,
PRKCSH, HMGB1P8, ACOT11, MPP4, GANAB, UBE2L5, CCDC125, PDLIM7, SZRD1, ANGEL1, MAP7D1, TADA2A, TFE3, PLEKHM2, FAM221A, PIP5K1C, GRINA, U2AF2, PPP1R9B, ATXN7L3, TCEANC2, ZNF665, CHPF2, SBF1, STMND1,
SPRYD4, YKT6, INPPL1, ANKRD30BP3, CTDNEP1, DVL1, APELA, TMEM186, RDH13, MFN2, HSPE1P10, HELB, UBE2Q2P2, FAM168B, ERF, TRIM8, BEAN1, PLXNB2, PTPA, TSSC2, PDCD6IPP2, APH1A, ZNF969P, ANKRD52, UPF1,
SCAF1, ZNF713, STPG1, PCDHB1, MCF2L2, SH3BP5L, SEC61A1, USP5, KRABD2, ZNF626, ZNF793, TRAF7, DGCR2, PACRGL, LASP1, ZNF321P, TRIM71, PHC2, WTIP, MOGS, RAB35, ZNF90, MKRN9P, TPD52L2, ZNF826P,
GAPDHP34, ZC3H11B, ZNF785, CLPTM1, RAB1B, IQCF2, ZNF675, SLC44A3-AS1, KCNJ18, PPP1R12C, OR4A14P, TBC1D9B, AP2M1, GSK3A, AKT1S1, USP44, OLA1P3, RHOC, ZNF208, BNIP3P28, MEX3C, CALM3, SLFN12L, ZNF556, MARVELD2,
TLE5, ZNF865, SLC4A2, ARF3, MORN3, SFT2D2, RNF187, MRPS17P5, NPFFR1, GYG2P1, NELFB, ACADVL, DCTN1, DNAJB2, INF2, DPPA4, PKD1L2, BSG, ZNF774, CLSTN1, RSPH3, PKM, SCYL1, SPEM1, SLC2A13

Transcription factor: ZNF525 (zinc finger protein 525)
